Varicella Zoster
Homo sapiens, Harmonizome dataset DisGeNET Gene-Disease Associations

Link: https://www.disgenet.org/browser/0/1/0/C0740380
Set type: disease
Association: gene-disease associations curated from genetic association studies
Measurement: genetic association by data aggregation from genome-wide association and other genetic association studies

Genes (67):
ACKR1 AFP ALB APOE AQP4 ATM BRCA2 CCR5 CD274 CD38 CD59 CD80 CDSN CPS1 CRP CSF2 CTTNBP2 CXCL13 CXCL8 FAM3B FCGR3A FCGR3B GCA GP2 GP5
GSTK1 GZMB H2AX HCFC1 HLA-A HLA-DRB1 HNRNPA1 IDE IFNA1 IFNA13 IFNG IL10 IL2 IL6 IRF1 IRF9 ISYNA1 KIR2DS1 KIR3DL2 KLRC4-KLRK1 KLRK1 KRT20 LAMC2 MAPK3 MS4A1
NEDD4 PML POLR3A POLR3C RPA1 S100B SCT SLC27A4 SLCO6A1 SLFN14 STING1 TFRC TLR3 TNF TRIM63 USF1 VTN
